# TMF1 (TATA element modulatory factor 1)

Organism: Homo sapiens
Source: ChEA3 tissue library, brain
Content: genes co-expressed with the factor in samples of this tissue

Co-expressed genes (300):
CCDC186, BIRC6, KPNA5, TAOK1, PANK3, GOLGB1, DNAJC10, PPP1R12A, TMEM106B, VPS13C, ARHGAP5, RGPD6, SULT1B1, FSIP2, RPAP2, RB1CC1, PPP1R9A, AP000769.1, PCNX4, SMAD2, ANKRD36BP2, CHD9, CEP350, ASTN2, CCDC88A,
DST, PIKFYVE, DMD, TTC3, PIK3C3, TBC1D8B, TMEM212, CREBRF, BLOC1S6, NEDD4, PJA2, MORC4, GCC2, TMEM45A, FRK, WDPCP, APC, FAM241A, ZDBF2, SOD2, RICTOR, SFT2D2, MIPOL1, HERC1, SUCO,
TTN, ZBTB41, ANKRD36C, CCPG1, ZNF638, HTN1, ADAMTSL3, MACF1, ODF2L, RLIM, DZIP3, JAK2, RELCH, SHISA9, NBEA, ANKRD36, ROCK2, CYSLTR1, FAM228B, EEA1, MIA3, KLHL24, USP9X, AFF4, USP34,
KIAA1328, NAV3, ANKRD12, HIPK3, IBTK, MAN1A2, JMJD1C, CCDC144A, CCDC66, NF1, BLTP1, ATP9B, AKT3, SNX13, ZNF91, RANBP2, PCDH9, SEC23A, ARK2N, CPLANE1, CPEB4, CCDC144CP, ADGRL3, AHCTF1, MYO9A,
FRYL, HAPSTR1, PEG3, ZNF483, ZNF292, NFAT5, DNAH7, TRIP11, MIB1, UBE3A, SCN1A, ZSCAN30, AHI1, SUB1, ZNF507, LRP1B, PDE4D, PUS7L, CD47, PHC3, LRRC7, UBA6, EIF4G3, CPD, ZNF644,
CSRNP3, SDCCAG8, TBC1D12, GFPT1, ASB3, TRPM7, HACE1, KCNE4, KYNU, DDX6, TRIM23, CLN5, MYCBP2, UGGT2, PCM1, HLA-DQA1, PTPRM, HECTD1, ZFYVE16, KMT2C, DNAJB14, RIF1, ATM, DNAH5, UBR3,
CFLAR, MAP9, MAP2, RALGAPA1, PCMTD1, NEMF, CEP290, ZMYM2, JMY, KIF5B, ADAM32, ZBTB20, TCAF2, OGA, TANC2, DOP1A, BDP1, ANKRD36B, RAPGEF2, BAZ2B, PTPRG, ZBTB38, N4BP2L2, SEPTIN7, EIF4B,
ROCK1, CEP170, HTN3, WDFY3, LMO7, TBC1D8, LYST, BTBD8, SMG1, DOCK7, CLCN3, HERC4, MATR3, ADGRB3, GRIA2, VPS13A, PPIP5K2, MBD5, PARGP1, ARHGEF12, PHF20L1, ABCA9, FBXO15, NUFIP2, DNAH6,
ATP2B1, CFAP69, TSLIG3A, PLEKHA5, CSMD3, RABGAP1L, ORC4, MYH10, XAF1, MFN1, ERC2, TIGD1, CCDC144BP, SNX14, CFAP54, CAPS2, SMIM14, CYP3A5, SYT16, DYNC2H1, CHD6, COG6, ANKIB1, ARHGAP21, CXADR,
MCFD2, REV3L, PRKCA, ARIH1, PEAK1, SCAF8, ZNF518A, XRN1, ZRANB2, FAM199X, CCDC91, NCOR1, DLG1, PCNX1, DENND5B, VPS13B, ATAD1, TMED7, ARAP2, SLK, AKAP11, ERBIN, TNIK, UBR5, FTO,
PIK3CA, CDC42BPA, HELZ, ATP10B, ANKRD20A3P, ANKRD28, REL, PPP1R15B, OSBPL8, TRAPPC11, RP11-536C10.3, NOPCHAP1, PLCB1, ZNF226, SESN3, ZNF471, CLIP1, RUFY3, BTAF1, USP33, CAMSAP2, TRIP12, GPATCH2L, APOL4, SBF2,
SCN3A, INTU, FAT3, SLC8A1, TRPS1, SMCHD1, AL023806.1, NSD3, FAM169A, STXBP5, OSBPL9, STAG2, NCKAP1, RP11-556G22.1, PCLO, TFPI, PAK3, SYNE1, NRSN1, MGA, AKR1B15, EHBP1, RFX3, KRR1, UBE2W
